Transcription factor: RFX3 (regulatory factor X3)
Species: Homo sapiens
Database: ChEA3 tissue library, cervix
Content: genes co-expressed with the factor in samples of this tissue

Co-expressed genes (300):
NECAB1 TRPC1 TRAM1L1 DZIP1 ELOVL4 MTMR6 RADX CNTNAP3B MAGEE1 ZNF730 PPP2R5E CCDC8 UBE2D3 ZNF354C ZNF658B MAP10 CROT ZNF879 ZBTB38 TNIK SPIN1 AMIGO2 PCDHA11 RASA1 PCDHGA7
SLC66A1LP FAM3C TSLIG3B PCDHAC1 AKAP11 SLC26A7 TBX18 SEPTIN11 SRPX PCDHB6 WDFY1 ACTR3 CRNKL1 SYT1 CYYR1 PFN2 PCDHGC5 PKIA ELK3 CAMK2N1 KATNAL1 NEDD1 SLC4A3 C18orf54 SCOC
TFPI2 MAP3K4 ZSCAN23 RALB AP3S1 IL13RA2 MBOAT2 MCC IMPACT KCTD8 LIG4 FBXL21P ZNF709 BEX2 GPR150 PCDHGB5 DSTN MAP4K4 STEAP1 ACVR1C CGGBP1 B3GALNT1 ZFP36L1 ZNF518B SMAD9
CYGB ARL6 NTM QKI RBM46 BCAP29 SGCB EHD3 PCDHGC3 RAP2A SYPL1 CPNE3 MATN3 CDKL2 FLRT2 EDNRA KLHL8 HNRNPUL2 PTHLH RAP1GDS1 ANTXR2 TMX4 WIF1 FRMD3 SPCS3
NHLRC1 SMIM43 ZFP37 RASL11B GTF2A1 EVA1A TMX3 TRIP12 RPL7AP28 ZNF542P TWSG1 CUL3 LRATD1 LDHC KPNA3 STAM2 ZNF491 UBE2K PCNP ADH5 PIK3CA ZNF772 TMED7 LDAH WASF3
CNTN1 SNX7 BMPR2 VSTM2L EIF5A2 WDR20 SEC23A ACTR2 B3GNT5 SH3BGRL2 MARCHF7 EPHB2 DKK3 SCYL2 TMEM184C DENR MARCHF5 BEX1 GPR176 CASP3 BNIP3P17 PPM1A ADD1 OSBPL8 ABHD13
ZC3H7A GCNT1 ZNF560 MLF1 TRNP1 CHMP2B PRNP ARHGAP29 SOX9 ZNF606 ARL4C PHEX EMB C8orf88 GPR19 HS3ST3A1 ZNF878 ARFIP1 ANKRD50 EFNB2 RP11-478C6.6 STEAP1B FGF5 ENPP5 GJC1
ELAVL2 KAT14 MACROH2A2 CDHR1 PAPOLA GALNT3 UBE2R2 CCIN FHOD3 EXOC5 RAB14 XDH FILIP1L DCBLD2 PNLIPRP3 PI4K2B GSTCD CTD-2623N2.3 CDC42 GSTP1 GALNT5 CDK15 INPP4B APCDD1L HMGA2
CTCFL ACTR10 TRAPPC6B ZNF287 AIDA BMP2K HNRNPA3 MBNL1 LY75 SLITRK6 FLRT3 NAA20 FBXL5 PLPPR5 PPP1R14C ZC4H2 RAB18 SOS2 ALCAM DKK1 RIPPLY2 GRIP1 NXPE3 AK3 RP11-163O19.8
LLNLR-285B5.1 SLC25A46 RAB38 RPSAP52 FAM3C2P LAMC2 CYP24A1 VEZT SH3YL1 RASA2 HNRNPH3 SEPTIN2 RPS26P4 RGS17 NUP54 LCA5 MAB21L1 PAK2 MYO1B ARSI HMGN2P31 RSPO4 PALM2AKAP2 AC087762.1 NPY1R
EVC2 INSYN2B ZNF732 ZNF658 COL22A1 C14orf39 GALC TGFBI GABRA5 ZNF726 KCTD12 VEGFC ALDH1A3 SRC RRAGC FBXL3 IFT52 ITGB6 MTSS1 PRDM8 RCBTB1 CPOX UBLCP1 KIF3A PAK1
PYGO1 SUCO NUDT11 ZNF260 ADAM19 LRRC8C PTBP3 SLC38A4 NIPAL1 LL0XNC01-221F2.2 CNIH1 HMGB1 PCNPP3 MMP14 BNC1 GPR180 RP11-810K23.10 SLC26A2 TCF7L1 GPAT2 ZDHHC20 RAG1 TMEM17 OCIAD2 GYG1P1
